chemokine activity
Homo sapiens, Gene Ontology annotations

The function of a family of small chemotactic cytokines; their name is derived from their ability to induce directed chemotaxis in nearby responsive cells. All chemokines possess a number of conserved cysteine residues involved in intramolecular disulfide bond formation. Some chemokines are considered pro-inflammatory and can be induced during an immune response to recruit cells of the immune system to a site of infection, while others are considered homeostatic and are involved in controlling the migration of cells during normal processes of tissue maintenance or development. Chemokines are found in all vertebrates, some viruses and some bacteria.

Identifier: GO:0008009
Parent terms: is a cytokine activity; is a chemokine receptor binding
Aspect: molecular function
Evidence codes: IBA biological aspect of ancestor; IDA direct assay; IEA electronic annotation; IGI genetic interaction; IMP mutant phenotype; ISS sequence or structural similarity; NAS non-traceable author statement; TAS traceable author statement

Genes annotated directly (46):
- CXCL2 (C-X-C motif chemokine ligand 2): enables, TAS PMID:9873037; IEA
- CCL8 (C-C motif chemokine ligand 8): enables, TAS PMID:9468473; IEA; IBA
- C5 (complement C5): enables, TAS PMID:10820279; IDA PMID:342601; IDA (has input C5AR1) PMID:36806352; IDA (has input C5AR1) PMID:37169960; 2 more
- CXCL1 (C-X-C motif chemokine ligand 1): enables, TAS PMID:10820279; IEA
- CXCL3 (C-X-C motif chemokine ligand 3): enables, IEA; ISS
- CCL24 (C-C motif chemokine ligand 24): enables, IDA PMID:10072545; TAS PMID:9104803; IEA; IBA
- CCL17 (C-C motif chemokine ligand 17): enables, TAS PMID:9743322; IEA
- CCL16 (C-C motif chemokine ligand 16): enables, TAS PMID:9642106; IEA; IBA
- CCL26 (C-C motif chemokine ligand 26): enables, IDA PMID:10373330; TAS PMID:10373330; IEA; IBA
- CCL28 (C-C motif chemokine ligand 28): enables, TAS PMID:10781587; IDA PMID:18308860; IEA; IBA
- CXCL17 (C-X-C motif chemokine ligand 17): enables, IDA (part of monocyte chemotaxis; part of positive regulation of cytosolic calcium ion concentration; occurs in monocyte; directly positively regulates G protein-coupled receptor activity; directly positively regulates chemokine receptor activity) PMID:25411203; IDA (has input GPR25; part of chemokine-mediated signaling pathway; part of lymphocyte chemotaxis) PMID:39293486; IDA (has input GPR25; part of leukocyte chemotaxis) PMID:40279398; IEA
- CCL5 (C-C motif chemokine ligand 5): enables, IDA PMID:1699135; IDA (occurs in extracellular region; has input GPR75; directly positively regulates G protein-coupled receptor activity) PMID:29772059; NAS PMID:7524281; IDA (part of chemokine (C-C motif) ligand 5 signaling pathway) PMID:9417081; 2 more
- CCL4 (C-C motif chemokine ligand 4): enables, TAS PMID:10929056; IEA; IBA
- CXCL13 (C-X-C motif chemokine ligand 13): enables, IDA PMID:11554781; IEA; IBA
- CCL21 (C-C motif chemokine ligand 21): enables, IDA PMID:15778365; IDA PMID:18308860; IEA; ISS (occurs in T cell); 1 more
- CXCL12 (C-X-C motif chemokine ligand 12): enables, TAS PMID:10772939; TAS PMID:12782716; IDA PMID:18308860; IMP (occurs in T cell) PMID:27400149; 4 more
- CCL18 (C-C motif chemokine ligand 18): enables, TAS PMID:9192897; IEA; IBA
- CCL27 (C-C motif chemokine ligand 27): enables, TAS PMID:10588729; IEA; IBA
- CXCL11 (C-X-C motif chemokine ligand 11): enables, TAS PMID:10233762; IDA PMID:12782716; IEA
- CCL7 (C-C motif chemokine ligand 7): enables, IDA PMID:10072545; TAS PMID:10770925; IEA; IBA
- CX3CL1 (C-X3-C motif chemokine ligand 1): enables, IGI with UniProtKB:P35411 (results in movement of microglial cell) PMID:10415068; TAS PMID:12714508; IDA PMID:21829356; TAS PMID:24352739; 2 more
- CXCL16 (C-X-C motif chemokine ligand 16): enables, IDA PMID:18373975; IEA; ISS; IBA
- CCL19 (C-C motif chemokine ligand 19): enables, IDA PMID:15778365; IEA; IBA
- CXCL9 (C-X-C motif chemokine ligand 9): enables, TAS PMID:10903763; IDA PMID:12782716; IEA; IBA
- CCL3 (C-C motif chemokine ligand 3): enables, IDA PMID:10072545; IDA PMID:10660125; IEA; IBA
- XCL2 (X-C motif chemokine ligand 2): enables, TAS PMID:7875320; IEA; IBA
- CXCL6 (C-X-C motif chemokine ligand 6): enables, IDA PMID:8399143; IEA; IBA
- CCL22 (C-C motif chemokine ligand 22): enables, TAS PMID:10861057; IEA; IBA
- CCL13 (C-C motif chemokine ligand 13): enables, IDA PMID:10072545; TAS PMID:9558100; IEA; IBA
- CXCL8 (C-X-C motif chemokine ligand 8): enables, TAS PMID:10881932; TAS PMID:12782716; IDA PMID:8399143; IEA; 1 more
- CCL2 (C-C motif chemokine ligand 2): enables, TAS PMID:10623817; IDA (part of chemokine-mediated signaling pathway; directly positively regulates C-C chemokine receptor activity) PMID:9792674; IEA; IBA
- CCL11 (C-C motif chemokine ligand 11): enables, IDA PMID:10072545; IEA; IBA
- CXCL5 (C-X-C motif chemokine ligand 5): enables, TAS PMID:10820279; IEA; IBA
- CMTM1 (CKLF like MARVEL transmembrane domain containing 1): enables, IBA
- CXCL10 (C-X-C motif chemokine ligand 10): enables, TAS PMID:10903763; IDA PMID:12782716; IEA; IBA
- CKLF (chemokine like factor): enables, IDA PMID:11415443; IBA
- C3 (complement C3): enables, IDA PMID:342601; IDA (has input C3AR1) PMID:37169960; IDA (has input C3AR1) PMID:37852260; IDA PMID:5778786
- CCL15 (C-C motif chemokine ligand 15): enables, IDA (occurs in extracellular region; directly positively regulates C-C chemokine receptor activity) PMID:33174007; TAS PMID:9346309; IEA; IBA
- GPR15LG (G protein-coupled receptor 15 ligand): enables, IDA PMID:28936214; IEA
- PF4 (platelet factor 4): enables, TAS PMID:12466273; IDA (part of monocyte chemotaxis; has input CCR1; directly positively regulates C-C chemokine receptor activity) PMID:29930254; IEA; IBA
- CCL23 (C-C motif chemokine ligand 23): enables, IDA PMID:10660125; TAS PMID:9886417; IEA; IBA
- CCL25 (C-C motif chemokine ligand 25): enables, TAS PMID:10640743; IDA PMID:18308860; IEA; IBA
- CCL1 (C-C motif chemokine ligand 1): enables, IDA PMID:1557400; TAS PMID:9417093; IEA; IBA
- XCL1 (X-C motif chemokine ligand 1): enables, IDA PMID:7602097; IEA; IBA
- CXCL14 (C-X-C motif chemokine ligand 14): enables, TAS PMID:10049774; IEA
- CCL20 (C-C motif chemokine ligand 20): enables, TAS PMID:10438902; IEA

Genes annotated directly: enables, IEA; IBA (5):
- CCL14 (C-C motif chemokine ligand 14)
- PPBP (pro-platelet basic protein)
- CCL4L1 (C-C motif chemokine ligand 4 like 1)
- PF4V1 (platelet factor 4 variant 1)
- CCL3L1 (C-C motif chemokine ligand 3 like 1)
